# Cough

Organism: Homo sapiens
Source: Comparative Toxicogenomics Database

Marker or mechanism genes (4):
- ACE (angiotensin I converting enzyme): PMID 12848919, 15498266
- TRPV1 (transient receptor potential cation channel subfamily V member 1): PMID 27545873
- TRPA1 (transient receptor potential cation channel subfamily A member 1): PMID 27545873
- KNG1 (kininogen 1): PMID 22693178

Identifier: MESH:D003371
